# ETS1 22383799 ChIP-Seq G1ME Mouse

Organism: Mus musculus
Source: Enrichr library ChEA 2022
Set type: target genes near binding peaks of a transcription factor in ChIP experiments
Resource: https://maayanlab.cloud/chea3/

Genes (1394):
Anks1b, Tmem185b, Trim62, Nod1, Sumo3, Mast2, Tmem107, Ywhaq, Tjp3, Acer1, F2rl2, Wars2, Ddx50, Hrh4, Hsd17b12, Tnfaip3, Clip3, Atf6, Stk16, Sv2b, Ado, Stxbp5, Htr2a, Rnf149, Cdc73,
Ncam2, Tmed9, Igsf10, Dlg4, Lhx3, Baz2a, Gnl2, Tspan1, Pdss1, Rab2a, Aldh1a1, Tmem64, Rpl34, Atp6v0c, Shkbp1, Slc17a6, Polr2e, Cep135, Man2b2, Gpr39, Fam20b, Kdm3b, Rinl, Mog, Smap1,
Cnot12, Letm2, Mpzl1, Spata16, Rarres2, Ptms, Spata6, Sox18, Kif14, Actr3, Kdm5b, Eml5, Il12rb1, Usp28, Il5ra, Fgf14, Adamts16, Clec9a, Pcmtd1, Ehbp1, Slc27a6, Znhit6, Caskin2, Supt16, Bloc1s1,
Prss16, Lnpep, Il12a, Pnrc1, Arrdc3, Nbl1, Npm1, Sf3a3, Cd55, Mtmr3, Nckap1l, Rps27a, Aldoc, Bod1, Aurkb, U2af2, Ly6d, Ttll12, Rab40c, Seh1l, Cry1, Birc2, Adi1, Sit1, Lactb2,
Lgsn, Hmgn2, Tln1, Kctd20, Upf2, Tle3, Xkr5, Eef2, Hdlbp, Cpt1a, Rgs18, Pfas, Cdk18, Fam174a, Clptm1l, Actg1, Sqle, Tug1, Prf1, Rabepk, Asf1a, Fabp9, Cbll1, Per2, Gabra1,
Rasal2, Tmem9, Parvg, Ccdc124, Caprin1, Treml1, Map3k5, Abi3bp, Ednrb, Med6, Pycard, Cops3, Gcc2, Pllp, Btbd17, Prmt2, Tmc8, Krtap7-1, Yy1, Ccnh, Fabp6, Ywhaz, Cyb5r1, Stard13, Supt5,
Herpud1, Slc25a1, Zpld1, Atp2a3, Nek2, Psma3, Vma22, Itgb7, Galr3, Enpp7, Spock3, Rffl, Nt5dc3, Eef2k, Sar1a, Eif5a, Btbd2, Usp20, Cdc42se2, Per1, Paxip1, Armc9, Slc38a11, Celf2, Cdkal1,
Trpc6, Gdf15, Bptf, Dbp, Lcorl, Entpd1, Cuedc1, B9d2, Xylt1, Zbtb7a, Slc7a8, Vps37c, Gata1, Lrrc27, Jup, Bcs1l, Cog6, Usp7, Gtf2a2, Csnk1a1, Ggh, Clk1, Pdia5, Xpr1, Actr3b,
Scap, Phf12, Fis1, Pdss2, Map3k2, Ncoa2, Zdhhc14, Pkn3, Trim13, Ncstn, Sntg2, Snrpa, Dact3, Ctbp1, Alox5ap, Hnrnpl, Sqstm1, Arsg, Prpf38a, Ahi1, Smarcc2, Iscu, Mnt, Rnf5, Tmem196,
Cflar, Rtp4, Elovl5, Ulk4, Mapk6, Rock1, Rad51, Ptp4a3, Cox5b, Ociad1, Sirt5, Rfng, Ddx18, Zkscan3, Synj1, Rapsn, Laptm5, Nfe2, Mfsd2a, Cdk2, Trip11, Prlh, Gpr35, Kcnv1, Ambn,
Dnajc5g, Zfc3h1, Il12b, Rheb, Vwde, Stx6, Aatk, Socs7, Tm2d1, Lysmd1, Itpripl2, Uggt1, Pan3, Tle2, Odc1, Dntt, Anapc7, Kpna1, Scamp4, Sin3a, Klhl17, Tmem40, Cdkn2aip, Gfral, Pds5a,
Cftr, Fars2, Krtap4-1, Lrba, Sim1, Mafg, Fam184a, Tpm1, Nr2c2, Tbc1d19, Itgb3, Hsph1, Cnnm3, Slc35b4, Gapdhs, Plscr3, Umodl1, Ninj1, Sirt1, Actr1a, Fmc1, Grid2, Ormdl1, Kif2c, Adamts6,
Lig3, Ucn3, Pdcl3, Mknk2, Bcan, Fzr1, Pank1, Ildr1, Polr2a, Add3, Mif, Lhfpl5, Gnptg, Fbxl20, Glra3, Tmem170b, Tlr5, Krtap8-1, Dhx37, Atp13a2, Sema4b, Pdlim5, Csk, Chd7, Tpd52,
Rnf44, Kcnj13, Chrna1, Prkab1, Hpn, Get4, Fmnl1, Clec11a, Tm7sf3, Ube2f, Ubqln3, Tyw1, Polr3e, Akap11, Polrmt, Dctn2, Ube2l6, Prr12, Psmb3, Zfhx2, Etv6, Atg4c, G0s2, Angpt1, Rusc2,
Aspscr1, Arl8a, Calca, Pi15, Rab17, Rgs14, Acbd4, Myl6b, Opalin, Gtpbp3, Abcb11, Cd47, Ankrd28, Hhipl2, Vkorc1l1, Dnajc7, Ift52, Eef1e1, Cblc, Shank3, Alkbh8, Abca4, Glipr1l2, Tuba1c, Mgat4a,
Cdkn1a, Gls, Smarca4, Yif1a, Yeats4, Stk25, Brwd1, Calm2, Tecrl, Lrp8, Rhag, Tbc1d8, Tob2, Trappc9, Stambpl1, Ufc1, Slc2a9, Slc7a7, Cab39, Nhej1, Vstm2l, Sgsh, Prdm9, Tmem19, Ppm1f,
Siglec1, Gtf2h2, Gja10, Ung, Cit, Eif4g1, Pdzk1ip1, Capn10, Nfe2l1, Slc39a3, Tspan4, Wdtc1, Lrrc19, Pcnt, Cyp1b1, Lmna, Tdrd1, Vps33b, Rnase12, Pcf11, Cebpe, Pou6f2, Slc1a1, Nav3, Prickle1,
Sphkap, Chac1, Slpi, Dsc2, Ppia, Gale, Gga1, Slc16a10, Pik3ip1, Col3a1, Eef1a1, Espn, Slc41a1, Hnrnpa0, Ldb1, Mex3a, Dapk1, Lypla1, Samm50, Raly, Met, Hace1, Gtf3c6, Baiap2, Ugt1a9,
Rnf139, Lypd4, Eif4ebp2, Hnrnpr, Slc6a9, Rbm38, Adamdec1, St18, Cops4, Lce1b, Dhx9, Btbd1, Kif16b, Mex3b, Ang, Rgs7bp, Trim41, Mxd3, Bche, Zfand2b, Serbp1, Mpl, Glis2, Iqcf5, Fnbp4,
Mef2b, Khsrp, Fbxo9, Plxdc1, Ric8b, Crnn, Dkk4, Ltc4s, Cited2, Ints1, Rplp1, Spata1, Asxl2, Zmym3, Psma8, N4bp2, Etv1, Ppp1r15b, Aktip, Cnot8, Dmp1, Fgf20, Ly96, Gbe1, Tcf4,
Itga2b, Numb, Ap1m2, Itgad, Kif2a, Stk11, Catsper1, Ccdc57, Pnkd, Bcl3, Ifna13, Gpbp1, Tmpo, Aadac, Zbtb2, Npl, Junb, Hsf2bp, Wbp4, Nap1l1, Atxn10, Jund, Uap1l1, Calm1, Cdkn1b,
Vps13d, Fam53c, G3bp1, Nck2, Eif4e2, Ptpn4, Abl2, Pex7, Plcb2, Tpp2, Ywhae, Cpeb4, Foxn4, Slc6a4, Cacybp, Syt17, Actr1b, Park7, Ccng2, Trmt11, Zscan2, Arid3b, Raver2, Chsy3, Cryaa,
Celsr3, Acat2, Dao, Uxs1, Morn3, Insig2, Hspa9, Adra2c, Ilf3, Sesn2, Klhl1, Mettl13, Setx, Rasa1, Cmtm4, Stat1, Emcn, Kcnn4, Hexim2, Cdk20, Foxi3, Fcho1, Myoz3, Spop, Ano5,
Rraga, Cd164, Psen2, Ttll4, Lancl1, Lpp, Irx5, Fgf2, Ppp1r15a, Mgst2, Mafa, Tpm4, Pex13, Ptbp1, Mstn, Clec5a, Sdccag8, Zhx1, Ugt2a3, Dhrs9, Sertad1, Kif22, Msi2, Ndufb3, Rev1,
Unc50, Gamt, Ndufa10, Snap25, Dcun1d1, Sap30, Gbp2, Cadm1, Col17a1, Cxcr2, Sipa1l1, Il20, Eif4a1, Acad9, C2cd2, Nsa2, Prh1, Man2a1, Slc7a11, Npas4, Psmb10, Sec16a, Asnsd1, Gtf3c5, Zfat,
Cep170, Htr1a, Grsf1, Mrpl15, Chga, Ankrd24, Pop5, Dnajc24, Klhl24, Reg3g, C3ar1, Slc35b3, Treml4, Vcl, Elk4, Tnfsf11, Colec10, Usp25, Ankrd50, Tmsb4x, Tsga10, Ptk2b, Ncoa4, Arsj, Pcdh15,
Ankrd17, Sh3glb2, Ghitm, Slk, Med13, Myo1c, Crx, Ctsd, Smarcal1, Adhfe1, Pde5a, Mat2a, Eif4e, Tmem114, Tmeff1, Mlf1, Myo1g, Smad5, Brca1, Map3k3, Btn1a1, Gpx7, Fut8, Unc5c, Slc39a10,
Vcpip1, Tiparp, Taf9, Pts, Lmbrd1, Bcar3, Prdm15, Rpl6, Mgat1, Ebag9, Ranbp3l, Akna, Cetn3, Ppp1r12a, Egr1, Zkscan5, Cd151, Set, Dhdh, Hsd11b1, Ccdc8, Ptma, Llph, Tal1, Dennd1a,
Homer1, Por, Gorab, Tpm3, Rab32, Hs6st1, Neurod4, Tsc22d2, Ctsg, Nudt19, Egfr, Usf2, Nbeal1, Pim1, Azgp1, Slc4a10, Cbx7, Ifi30, Slc48a1, Sap130, Maoa, Tuba8, Il10rb, Bub1, Pdxk,
Dnajb12, A1cf, Ppp1r1c, Phlda3, Ptcd3, Vmac, Rc3h1, Eapp, Xpot, Kif27, Nfkbia, Chrnb1, Mfng, Atg16l1, Zbtb9, Ifngr1, Uap1, Tdg, Snrpe, Twf1, Anxa13, Zmym5, Sgca, Slc67a2, Ints3,
Tac4, Ube2b, Chodl, Pnp, Sigirr, Arl4d, Arl6, Gpr158, Ptch1, Plxna1, Cd8a, Grb2, Wdfy2, Acaca, Phf23, Pgap3, Rfx5, Vgf, Bok, Rcbtb2, Crlf2, Ccdc150, Mos, Tpst2, Ggt5, Gse1,
Fbxl22, B4galt4, Rps26, Rpe, Epc1, Tesk1, Ppp1r1b, Madd, Fgd6, Cyp20a1, Slc45a2, Ube2w, Got1l1, Kifap3, Myf6, Ube2r2, Hhex, Zswim1, Tmem144, Mip, Chd2, Golga5, Adarb2, Dgkh, Ttpal,
Abhd11, Gtf2a1, Rnft1, Bcorl1, Pikfyve, Oxsm, Rela, Efr3b, Rdm1, Bcas1, Gca, Aldh9a1, Maz, Ap3d1, Spty2d1, Coq10a, Sla, Habp4, Nup107, Pbx3, Mospd3, Zbtb3, Dcaf4, Itpr2, Gsr,
Ankhd1, Zfpm1, Gstcd, Ensa, Sirt4, Map2k3, Ppp3r1, Trap1, Arcn1, Ypel5, Carns1, Ppp1r13b, Mcm7, Gstz1, Imp3, Phlpp1, R3hdm1, Fbxo44, CLCA4, Smc3, Ppp1r9b, Abca9, Iffo2, Hecw1, Tram1,
Tnrc6c, Fem1a, Ankdd1b, Vps26a, Mrpl48, Ubtf, Pkp1, Sertad2, Nrap, Samhd1, Pdik1l, Alg3, Reps1, Tmx4, Vamp8, Rhobtb1, Cdc34, Grk5, Ggta1, Prss8, Prep, Cpa6, Rxfp3, Dicer1, Gsk3a,
Fam110a, Cnbp, Casq1, Mrps9, Naglu, Aspn, Hint3, Klf7, Vdac1, Dync1i1, Rassf3, Vps26b, Wtap, Sema3b, Dgat1, Asphd1, Fbn1, Nfic, Ptpn1, Tspyl5, Trhr, Ski, Trpv6, Rps6ka5, Vps37d,
Xkr7, Eif1, Klhl6, Rnh1, Mfsd11, Osbpl5, Mapre3, Lbx1, Oaz1, Fstl3, Tacr1, Galnt13, Wfdc8, Srgap1, Hltf, Bckdhb, Gapt, Exo1, Kcnj6, Acbd3, Mff, Mcm3, Cdkn2c, Med16, Brd2,
Fbxo7, Top1mt, Pde1a, Nek7, Epc2, Sos1, Slmap, Rrn3, Pde6d, Rap2a, Tnfrsf18, Bcl2l11, Hexa, Ilk, Rbpj, B4galnt1, Pbx1, Hephl1, Phospho2, Plekhg2, Xrcc3, Farp2, Lrriq4, Pcdh18, Vps39,
Dpf1, Ldha, Ern1, Rpl13a, Tnip1, Sctr, Cirbp, Lrch4, Tmx3, Cxcl3, Rcor2, Micall2, Mllt1, Tmprss11e, Rab3gap2, Sertad3, Zfand5, Socs3, Tra2a, Ptgr2, Chrac1, Nsfl1c, Asb1, Aldh6a1, Gria4,
Ipcef1, Phyhipl, Exosc6, Myl1, Fbxw11, Gk2, Edem3, Rnf17, Ywhag, Bahcc1, Ehhadh, Metap2, Slc35f5, Trnt1, Pla2g4c, Ppp2r5a, Hddc2, Trim27, Rap1a, Mettl1, Gclc, Eif5b, Plek, Plxna4, Mrps14,
Krtap4-6, Klf16, Mdm2, Kcnk2, Stx16, Trim36, Ankfy1, Crp, Ier2, Pigl, Cox5a, Amz2, Snai2, Nefh, Adnp2, Aqp8, Ano9, Foxo3, Zmynd11, Lrit2, Vrk2, Syne2, Il17c, Alcam, Rps9,
Chaf1b, Spns1, Vezf1, Cdh18, Csf3r, Serpine2, Pnmt, Ints7, Aff1, Mgst3, Pom121l2, Ccr3, Slc15a2, Usf1, Crtac1, Agfg2, Cdc42bpa, Pdpk1, Tgfbrap1, Ddx4, Mitd1, Cerkl, Emilin1, Tssk6, Ticam1,
Pcsk5, Fastkd2, Gabra5, Ahdc1, Cspp1, Chd1l, Tmem140, Tatdn1, Gp2, Irf1, Dyrk1a, Msl2, Omd, Mtr, Atad5, Krtap27-1, Dlx5, Hadha, Gphn, Dgkd, Cdk19, Mmp28, Angel2, Dcun1d4, Atxn7l2,
Appl1, Sgpp1, Spp1, Zc3h4, Abt1, Syt14, Ifit3, Heca, Nt5dc1, Nfyc, Eps8, Nup98, Mypn, Cdk1, Pura, Pex19, Rrm1, Pfkfb2, Emg1, Cnst, Rtkn2, Btnl4, Klhl38, Ptgr1, Srgap2, P2rx1,
Nfyb, Ern2, Ston2, Cacng2, Slc35d3, Rb1cc1, Kcnh5, Sox4, Marveld3, Tnip3, Sh2b3, Pik3r3, Tmem62, Mto1, Xpo1, Dtymk, Kpnb1, Cdh20, Atxn7l3, Ubc, Atp6v1g3, Amph, Popdc1, Arrb1, Ivns1abp,
C1galt1, Spata19, Eif2s2, Dut, Ube2v1, Rcor1, Tfb2m, Tspan14, Drc8, Slc16a12, Arid2, Dus3l, Gtf2i, Mrps17, Trim7, Echdc1, Ctso, Txndc5, Slc5a12, Lasp1, Med10, Ptger4, Cbx8, Spsb2, Khdrbs1,
Wbp2, Ppp1r10, Lrrfip1, Slamf7, Hes7, Zzef1, Hspe1, Rab38, Tmem167b, Mapk7, Bbc3, Krtap9-1, Cdyl, Pgbd5, Dennd2a, Kdm6b, Sae1, Ogfrl1, Ikzf2, Ptprj, Srxn1, Homez, Synrg, Scg5, Sec24a,
Ankrd39, Fbxl19, Cd53, Sf3b1, Tbc1d14, Hexb, Dnpep, Tubal3, Mkks, Acap1, Prdm11, Bsn, Adcyap1, Tob1, Gmnn, Igfbp5, Spire1, Dnajb11, Zpbp, Susd3, Ppp3cb, Hlcs, Mlec, Il13, Ranbp6,
Nans, C5ar1, Dis3l, Slc30a1, Fam168b, Caprin2, Agbl5, Id1, Lbr, Ghr, Sord, Xdh, Dusp28, Gabarapl2, Sppl3, Slitrk5, Ctdsp2, Adcy9, Chd8, Fancc, Cndp1, Clcc1, Myo19, Letmd1, Gna11, Pabpc1,
Crls1, Nop10, Ppp2r5c, Vapa, Slc1a5, Ankrd11, Arrb2, Acacb, Unc80, Omg, Anxa5, Atxn2l, Sult6b1, Ubb, Ptprq, Carf, Nvl, Zhx3, Tfdp1, Ap3b1, Sphk2, Dhx30, Plg, Morn4, Nudt12,
Aloxe3, Ubxn4, Dnajc27, Ncf4, Eed, Slco4a1, Elovl6, Naa11, Gfra3, Zbtb16, Anks6, Stim1, Bend3, Sash3, Cdk17, Pdzrn3, Ndufs7, Ccnyl1, Hgfac, Klf1, Mrpl54, Rxfp1, Hspa2, Actr2, Nudcd3,
Rs1, Pgm2, SLC22A9, Serpinb10, Lst1, Cap2, Ccnt1, Zfyve16, Hnrnpul2, Fndc7, Dhcr7, Icam5, Csnk1g2, Rhof, Tor1aip1, Nol6, Xkr4, Afg2a, Hsp90ab1, Dppa4, Stk17b, Gabrg2, Galk1, Dohh, Mc2r,
Lss, Helz, Rps28, Gap43, Ms4a7, Gdpd1, Palm, Pmp2, Fbxo2, Impact, Pdcl, Irf2bp2, Cd83, Scrg1, Flrt2, Lman2l, Rcan3, Fpr3, Gpsm3, E2f1, Lyplal1, Nr1d1, Il10, Cd86, Acox2,
Fam98b, Nenf, Stard7, Slc22a5, P2rx4, Fbxo5, Aifm2, Ing1, Hbp1, Ch25h, B3galt2, Gstt2, Bard1, Gng2, Prpf4b, Rnf2, Fabp2, Hnrnpf, Rpl14, Herc4, Nek5, Rnf180, Dhrsx, Rap2b, Zfp36l2,
Dazl, Cep350, Phf21b, Fancl, Mbd3, Fkbp2, Rec8, Zmiz1, Snd1, Adnp, Hivep3, Insl6, Guk1, Grm7, Ppm1l, Tspyl4, Irf2bp1, Eif5, Kdm4c, Cul7, Sdf2, Gimap8, Clec14a, Gpbp1l1, Thsd7b,
Vamp4, Rimbp3, Prr14, St6galnac4, Gnaz, Socs2, Tcf25, Zkscan2, Ifi211, Rhebl1, Tox2, Tas1r3, Shf, Lemd3, Rpl37, Ptp4a1

Study: PMID:22383799
